cell-substrate junction assembly (GO:0007044)
Gallus gallus, miEAA, GO Annotations indirect mature

microRNAs (1):
- gga-miR-221-3p
